RIPK3 (receptor interacting serine/threonine kinase 3)
Homo sapiens, KEA3, PhosphoSitePlus 2021 library

Content: substrates from PhosphoSitePlus

Substrates (4):
- DAXX (death domain associated protein)
- DLD (dihydrolipoamide dehydrogenase)
- MLKL (mixed lineage kinase domain like pseudokinase)
- RIPK3 (receptor interacting serine/threonine kinase 3)
